Organism: Candida albicans SC5314
Source: Candida Genome Database phenotype annotations

Genes whose perturbation gives this phenotype (1):
- SEF1 (Sef1p): null, homozygous diploid, classical genetics PMID:40543588

Phenotype: chemical compound excretion: decreased (riboflavin)
Parent terms: is a chemical compound excretion: decreased
